PMC8967035-pone.0262378.s014.xlsx-S2A-Down-regulated Genes 1 5 Fold Down Padj 0 05
Homo sapiens, Enrichr library Rummagene signatures

Study: PMC8967035
Set type: gene sets mined from supplementary tables of open-access papers
Resource: https://rummagene.com/

Labelled down (19):
- C5AR2 (complement C5a receptor 2)
- CA12 (carbonic anhydrase 12)
- CXCL12 (C-X-C motif chemokine ligand 12)
- ELOVL2 (ELOVL fatty acid elongase 2)
- GREB1 (growth regulating estrogen receptor binding 1)
- HSPB8 (heat shock protein family B (small) member 8)
- IER3 (immediate early response 3)
- IGFBP4 (insulin like growth factor binding protein 4)
- NPY1R (neuropeptide Y receptor Y1)
- POLR1G (RNA polymerase I subunit G)
- RARA (retinoic acid receptor alpha)
- RNF223 (ring finger protein 223)
- SIAH2 (siah E3 ubiquitin protein ligase 2)
- SLC7A5 (solute carrier family 7 member 5)
- TEX14 (testis expressed 14, intercellular bridge forming factor)
- THBS1 (thrombospondin 1)
- TMEM64 (transmembrane protein 64)
- TSKU (tsukushi, small leucine rich proteoglycan)
- XBP1 (X-box binding protein 1)
